Organism: Xenopus tropicalis
Source: Gene Ontology annotations
Aspect: cellular component
Evidence codes: IBA biological aspect of ancestor; IEA electronic annotation; ISS sequence or structural similarity

Genes annotated directly (4):
- abraxas2 (abraxas 2, BRISC complex subunit): colocalizes with, ISS
- dync1li1 (dynein cytoplasmic 1 light intermediate chain 1): colocalizes with, IBA
- jtb (jumping translocation breakpoint): located in, IEA | colocalizes with, IBA
- dync1li2 (dynein cytoplasmic 1 light intermediate chain 2): colocalizes with, IBA

Genes annotated directly: located in, IEA (113):
arl2, arl2bp, arl3, arl3l2, atm, birc6, bloc1s2, bod1, ccdc124, ccdc187, cct5, cct8, cdc14a, cdkl5, cep290, cep350, cep41, cep70, cep76, cep95, chek1, clasp1, cpeb1, crmp1, cyld,
dcaf1, dcaf12, dclre1b, dctn2, dctn4, ddx11, dhx9, dync2li1, fam110b, fbxl13, fbxl7, fbxo5, fign, fignl2, flii, fsd1, gnai1, gnai2, gnai3, hnrnpu, ift88, ist1, kat2a, kat2b, katna1,
katnal1, katnb1, kif15, kif2a, kifc2, lats1, lats2, limk2, LOC100488183, LOC100489307, LOC105946701, LOC116411658, lrwd1, lzts2, mad1l1, map2k1, mapk1, mapre1, mkks, mllt11, ndc80, neil1, nek2, nek6, nek7,
nek8, nr3c1, nsfl1c, nup62, pafah1b1, pcm1, pcnt, ppp1r42, ppp4c, pskh1, rabep2, rabgap1, rabl3, rbbp6, rilp, rpgr, rttn, slf1, slmap, sncg, spast, tbccd1, tbcd, tchp, tent5c,
topbp1, trip4, ttc28, tube1, tubgcp2, tubgcp3, tubgcp4, tubgcp5, tubgcp6, txndc9, ubxn2b, wdr35, XB5993342

Genes annotated directly: located in, ISS; IEA (13):
- tbc1d31 (TBC1 domain family member 31)
- bbs4 (Bardet-Biedl syndrome 4)
- usp33 (ubiquitin specific peptidase 33)
- plk4 (polo like kinase 4)
- mastl (microtubule associated serine/threonine kinase like)
- rilpl2 (Rab interacting lysosomal protein like 2)
- usp20 (ubiquitin specific peptidase 20)
- eef1akmt3 (EEF1A lysine methyltransferase 3)
- flcn (folliculin)
- rilpl1 (Rab interacting lysosomal protein-like 1)
- dtl (denticleless E3 ubiquitin protein ligase homolog)
- bicdl1 (BICD family like cargo adaptor 1)
- klhl22 (kelch like family member 22)

Genes annotated directly: located in, IEA | is active in, IBA (32):
nde1, aurka, cep83, akap9, ofd1, plk3, ninl, cspp1, ckap5, cep78, plk5, c7h10orf90, cep57l1, ndel1, alms1, unc119, cep126, cep97, cep295, sdccag8, plk2, lrrc45, kiz, sass6l, bbs1,
nin, sass6, cep57, cfap96, nedd1, nme7, cep43

Genes annotated directly: located in, ISS (4):
bccip cul3 b9d1 kif11

Genes annotated directly: located in, ISS; IEA | is active in, IBA (5):
- cep120 (centrosomal protein 120kDa)
- cep44 (centrosomal protein 44kDa)
- entr1 (endosome associated trafficking regulator 1)
- mzt2b (mitotic spindle organizing protein 2B)
- plk1 (polo like kinase 1)

Genes annotated directly: is active in, IBA (63):
akna, als2, arhgef10, aurkb, ccdc15, ccdc28b, ccdc77, ccdc88a, ccdc88b, ccdc88c, ccp110, cep152, cep164, cep19, cep20, cep85, cep85l, cetn2, cetn4, ckap2l, cntln, cntrob, crocc, crocc2, dynlrb1,
dynlrb2, espl1, haus2, haus5, hepacam2, hook1, hook2, hook3, ift20, ift25, ift80, LOC100488374, LOC100497829, LOC101730328, LOC101730860, LOC101732242, lrrcc1, luzp1, map10, mplkip, mzt1, npm1, numa1, odf2, odf2l,
pde4dip, ppp2r3c, rock2, sac3d1, spice1, spmip4, ssna1, tacc3, tcp10l2, ttc12, tubg1, xrcc2, zfyve19

Further genes annotated to more specific terms (22):
c2cd3 zmynd10 ssx2ipl mcrs1 KIAA0753 ccdc13 cdk5rap2 spout1 ccdc14 dync2i1 cep131 dlgap5 cstpp1 ssx2ip knstrn mib1 bbs2 ccdc57 wdr90 bbs5 wdr62 ccdc61

GO term: centrosome
A structure comprised of a core structure (in most organisms, a pair of centrioles) and peripheral material from which a microtubule-based structure, such as a spindle apparatus, is organized. Centrosomes occur close to the nucleus during interphase in many eukaryotic cells, though in animal cells it changes continually during the cell-division cycle.
Identifier: GO:0005813
Parent terms: is a microtubule organizing center
Child terms with annotated genes: pericentriolar material (4); spindle pole centrosome (5); centriolar satellite (24)
